# PMC5078968-13073 2016 364 MOESM1 ESM.docx-2-ALK ALK

Organism: Homo sapiens
Source: Enrichr library Rummagene kinases
Set type: gene sets mined from supplementary tables of open-access papers
Resource: https://rummagene.com/

Genes (11):
CDH1, EGFR, FBXW7, FLT3, HNF1A, JAK2, KRAS, NOTCH1, PIK3CA, RET, SRC

Study: PMC5078968
